Organism: Homo sapiens
Source: Rat Genome Database Pathway Ontology annotations
Evidence codes: EXP inferred from experiment

Genes annotated directly: EXP from SMPDB (10):
ABCD1, ACSL1, CPT2, PEX14, ABCD2, PEX11G, PEX13, CROT, SLC25A20, CRAT

Pathway: carnitine-acylcarnitine translocase deficiency
A rare autosomal recessive condition resulting from alteration in long-fatty acid oxidation and due to defects in the SLC25A20 gene.
Identifier: PW:0002506
Parent terms: is a inborn error of lipid metabolism pathway
